PMC6890986 F3
Homo sapiens, Enrichr library PFOCR Pathways 2023

Study: PMC6890986
Set type: genes read from a pathway figure of a published paper
Resource: https://pfocr.wikipathways.org/

Genes (9):
BAD, BAX, BCL2, BID, BIK, BMF, HRK, HTRA2, MCL1
